Organism: Homo sapiens
Source: Rat Genome Database disease ontology annotations
Evidence codes: EXP inferred from experiment; IAGP association of genotype and phenotype; IDA direct assay

Genes annotated directly (4):
- F7 (coagulation factor VII): treatment, IDA PMID:10469179
- GGCX (gamma-glutamyl carboxylase): IAGP PMID:9845520
- IFNL4 (interferon lambda 4 (gene/pseudogene)): treatment, IAGP PMID:27735085
- MTHFR (methylenetetrahydrofolate reductase): EXP from CTD PMID:17493413

Further genes annotated to more specific terms (98):
- ABCB11 (ATP binding cassette subfamily B member 11)
- ACTN1 (actinin alpha 1)
- ACVRL1 (activin A receptor like type 1)
- ANO6 (anoctamin 6)
- AP3B1 (adaptor related protein complex 3 subunit beta 1)
- AP3D1 (adaptor related protein complex 3 subunit delta 1)
- ATP6AP1 (ATPase H+ transporting accessory protein 1)
- BLOC1S3 (biogenesis of lysosomal organelles complex 1 subunit 3)
- BLOC1S4 (biogenesis of lysosomal organelles complex 1 subunit 4)
- BLOC1S5 (biogenesis of lysosomal organelles complex 1 subunit 5)
- BLOC1S6 (biogenesis of lysosomal organelles complex 1 subunit 6)
- C3 (complement C3)
- C5 (complement C5)
- CBR3 (carbonyl reductase 3)
- CCL5 (C-C motif chemokine ligand 5)
- CD36 (CD36 molecule (CD36 blood group))
- CD40LG (CD40 ligand)
- CDH15 (cadherin 15)
- CFB (complement factor B)
- CFI (complement factor I)
- CFP (complement factor properdin)
- CLCN2 (chloride voltage-gated channel 2)
- CLDN14 (claudin 14)
- CXCR4 (C-X-C motif chemokine receptor 4)
- DTNBP1 (dystrobrevin binding protein 1)
- EFCAB13-DT (EFCAB13 divergent transcript)
- ETV6 (ETS variant transcription factor 6)
- F10 (coagulation factor X)
- F11 (coagulation factor XI)
- F12 (coagulation factor XII)
- F13A1 (coagulation factor XIII A chain)
- F13B (coagulation factor XIII B chain)
- F2 (coagulation factor II, thrombin)
- F3 (coagulation factor III, tissue factor)
- F5 (coagulation factor V)
- F8 (coagulation factor VIII)
- F9 (coagulation factor IX)
- FCGR2A (Fc gamma receptor IIa)
- FGA (fibrinogen alpha chain)
- FGB (fibrinogen beta chain)
- FGG (fibrinogen gamma chain)
- FLI1 (Fli-1 proto-oncogene, ETS transcription factor)
- FOXP3 (forkhead box P3)
- GFI1B (growth factor independent 1B transcriptional repressor)
- GP1BA (glycoprotein Ib platelet subunit alpha)
- GP1BB (glycoprotein Ib platelet subunit beta)
- GP6 (glycoprotein VI platelet)
- GP9 (glycoprotein IX platelet)
- HLA-DQA1 (major histocompatibility complex, class II, DQ alpha 1)
- HMOX1 (heme oxygenase 1)
- HPS1 (HPS1 biogenesis of lysosomal organelles complex 3 subunit 1)
- HPS3 (HPS3 biogenesis of lysosomal organelles complex 2 subunit 1)
- HPS4 (HPS4 biogenesis of lysosomal organelles complex 3 subunit 2)
- HPS5 (HPS5 biogenesis of lysosomal organelles complex 2 subunit 2)
- HPS6 (HPS6 biogenesis of lysosomal organelles complex 2 subunit 3)
- IFNG (interferon gamma)
- IL10 (interleukin 10)
- ITGA2 (integrin subunit alpha 2)
- ITGA2B (integrin subunit alpha 2b)
- ITGB3 (integrin subunit beta 3)
- KNG1 (kininogen 1)
- KXD1 (KxDL motif containing 1)
- LMAN1 (lectin, mannose binding 1)
- LOC130060983
- MAPK10 (mitogen-activated protein kinase 10)
- MCFD2 (multiple coagulation factor deficiency 2, ER cargo receptor complex subunit)
- NBEAL2 (neurobeachin like 2)
- P2RY12 (purinergic receptor P2Y12)
- PC (pyruvate carboxylase)
- PLAT (plasminogen activator, tissue type)
- PLAU (plasminogen activator, urokinase)
- PRKACG (protein kinase cAMP-activated catalytic subunit gamma)
- PROC (protein C, inactivator of coagulation factors Va and VIIIa)
- PROS1 (protein S)
- PWWP3B (PWWP domain containing 3B)
- RAB27A (RAB27A, member RAS oncogene family)
- RAB38 (RAB38, member RAS oncogene family)
- RABGGTA (Rab geranylgeranyltransferase subunit alpha)
- RASGRP2 (RAS guanyl releasing protein 2)
- RUNX1 (RUNX family transcription factor 1)
- RUNX1-AS1 (RUNX1 antisense RNA 1)
- SERPINC1 (serpin family C member 1)
- SERPINE1 (serpin family E member 1)
- SLC7A11 (solute carrier family 7 member 11)
- SLFN14 (schlafen family member 14)
- SPAST (spastin)
- SPG7 (SPG7 matrix AAA peptidase subunit, paraplegin)
- TFPI (tissue factor pathway inhibitor)
- TGFB1 (transforming growth factor beta 1)
- TUBB1 (tubulin beta 1 class VI)
- UBE2NL (ubiquitin conjugating enzyme E2 N like (gene/pseudogene))
- VKORC1 (vitamin K epoxide reductase complex subunit 1)
- VPS33A (VPS33A core subunit of CORVET and HOPS complexes)
- VWF (von Willebrand factor)
- WAS (WASP actin nucleation promoting factor)
- WASHC4 (WASH complex subunit 4)
- WIPF1 (WAS/WASL interacting protein family member 1)
- WRN (WRN RecQ like helicase)

Disease: Inherited Blood Coagulation Disease
Hemorrhagic and thrombotic disorders that occur as a consequence of inherited abnormalities in blood coagulation.
Identifier: DOID:9002557
Synonyms: hereditary blood coagulation disorders; hereditary coagulation disorder; hereditary coagulation disorders; inherited blood coagulation diseases; inherited blood coagulation disorders; inherited coagulation disorder
Parent terms: is a blood coagulation disease
Child terms with annotated genes: platelet-type bleeding disorder 8 (2); gray platelet syndrome (2); platelet-type bleeding disorder 9 (1); platelet-type bleeding disorder 10 (2); platelet-type bleeding disorder 19 (1); platelet-type bleeding disorder 17 (1); platelet-type bleeding disorder 18 (1); Scott syndrome (1); platelet-type bleeding disorder 15 (2); platelet-type bleeding disorder 20 (1); platelet-type bleeding disorder 3 (1); platelet-type bleeding disorder 11 (1); high molecular weight kininogen deficiency (1); thrombophilia due to activated protein C resistance (4); hereditary combined deficiency of vitamin K-dependent clotting factors (2); factor VIII deficiency (24); hemophilia B (3); von Willebrand's disease (9); factor XIII deficiency (3); factor VII deficiency (2); factor V deficiency (5); Bernard-Soulier syndrome (4); Glanzmann thrombasthenia 1 (7); factor X deficiency (1); factor XI deficiency (1); factor XII deficiency (1); prothrombin deficiency (6); congenital afibrinogenemia (5); Hermansky-Pudlak syndrome (21); antithrombin III deficiency (3); protein C deficiency (6); Familial Platelet Disorder with Associated Myeloid Malignancy (4); Wiskott-Aldrich syndrome (5)
